AKAP10
Homo sapiens, miEAA, miRTarBase mature

microRNAs (25):
hsa-miR-106a-3p, hsa-miR-10a-3p, hsa-miR-129-5p, hsa-miR-155-5p, hsa-miR-190a-3p, hsa-miR-25-3p, hsa-miR-3191-5p, hsa-miR-32-5p, hsa-miR-331-3p, hsa-miR-339-5p, hsa-miR-363-3p, hsa-miR-367-3p, hsa-miR-3671, hsa-miR-3680-3p, hsa-miR-450b-5p, hsa-miR-507, hsa-miR-518a-5p, hsa-miR-527, hsa-miR-548aw, hsa-miR-557, hsa-miR-5571-5p, hsa-miR-5580-3p, hsa-miR-6505-5p, hsa-miR-92a-3p, hsa-miR-92b-3p
